Disease: Vici syndrome
Species: Drosophila melanogaster
Database: Alliance of Genome Resources disease annotations
Description: A syndrome characterized by callosal agenesis, cataracts, cardiomyopathy, combined immunodeficiency and hypopigmentation. It has material basis in mutation in the EPG5 gene on chromosome 18q12.3.
Identifier: DOID:0060356
Synonyms: absent corpus callosum, cataract immunodeficiency; EPG5-RELATED CONDITION; immunodeficiency with cleft lip/palate, cataract, hypopigmentation, and absent corpus callosum; VICIS
Parent terms: is a autosomal recessive disease; is a syndrome; is a cataract; is a Agenesis of Corpus Callosum
Evidence codes: IEA electronic annotation

Associated genes (1):
- Epg5 (ectopic P-granules autophagy protein 5): implicated, CEA (P{GD8287}unspecified) PMID:39342484; CEA (Epg5<KO>) PMID:39342484; CEA (P{TRiP.GL00468}unspecified) PMID:26917586; 1 more | implicated via orthology, IEA based on EPG5 (Hsa), epg5 (Dre)
